Ventriculomegaly
Homo sapiens, Rat Genome Database disease ontology annotations

This disease involves dilatation of the ventricles of the brain.

Identifier: DOID:9009131
Synonyms: dilated ventricles; enlarged cerebral ventricles; enlarged ventricles; enlarged ventricular system
Parent terms: is a Neurodevelopmental Disorders
Child terms with annotated genes: ventriculomegaly - cystic kidney disease (1); Ventriculomegaly and Arthrogryposis (1); Megalencephaly-Polydactyly Syndrome (1)
Evidence codes: IAGP association of genotype and phenotype; ISO sequence orthology

Genes annotated directly (99):
- ARX (aristaless related homeobox): IAGP from ClinVar PMID:25741868
- SLC25A1 (solute carrier family 25 member 1): IAGP from ClinVar PMID:23393310
- GLUL (glutamate-ammonia ligase): IAGP from ClinVar PMID:25741868
- FTO (FTO alpha-ketoglutarate dependent dioxygenase): IAGP from ClinVar PMID:25741868
- CDK13 (cyclin dependent kinase 13): IAGP from ClinVar PMID:25741868
- EBF3 (EBF transcription factor 3): IAGP from ClinVar PMID:25741868
- RBM20 (RNA binding motif protein 20): IAGP from ClinVar PMID:19712804
- DYM (dymeclin): IAGP from ClinVar PMID:12491225
- ATP1A3 (ATPase Na+/K+ transporting subunit alpha 3): IAGP from ClinVar; IAGP from ClinVar PMID:22842232
- CACNA1I (calcium voltage-gated channel subunit alpha1 I): IAGP from ClinVar PMID:25741868
- GRIN1 (glutamate ionotropic receptor NMDA type subunit 1): IAGP from ClinVar PMID:15970596
- TUBA1A (tubulin alpha 1a): IAGP from ClinVar PMID:25741868
- PEX5 (peroxisomal biogenesis factor 5): IAGP from ClinVar PMID:25741868
- POMT2 (protein O-mannosyltransferase 2): IAGP from ClinVar PMID:17576681
- DCX (doublecortin): IAGP from ClinVar PMID:11175293
- SPG7 (SPG7 matrix AAA peptidase subunit, paraplegin): IAGP from ClinVar PMID:16534102; IAGP from ClinVar PMID:21623769
- BBS10 (Bardet-Biedl syndrome 10): IAGP from ClinVar PMID:25741868
- PHACTR1 (phosphatase and actin regulator 1): IAGP from ClinVar PMID:25741868
- NDUFAF8 (NADH:ubiquinone oxidoreductase complex assembly factor 8): IAGP from ClinVar PMID:25741868
- NGLY1 (N-glycanase 1): IAGP from ClinVar PMID:25741868
- SKI (SKI proto-oncogene): IAGP from ClinVar PMID:19114989
- DYNC1H1 (dynein cytoplasmic 1 heavy chain 1): IAGP from ClinVar PMID:25741868
- PPA2 (inorganic pyrophosphatase 2): IAGP from ClinVar PMID:25741868
- RAB5C (RAB5C, member RAS oncogene family): IAGP from ClinVar PMID:25741868
- UGP2 (UDP-glucose pyrophosphorylase 2): IAGP from ClinVar PMID:25741868
- TANGO2 (transport and golgi organization 2 homolog): IAGP from ClinVar PMID:25741868
- GFAP (glial fibrillary acidic protein): IAGP from ClinVar PMID:25741868
- AGRN (agrin): IAGP from ClinVar PMID:25741868
- DCTN2 (dynactin subunit 2): IAGP from ClinVar PMID:25741868
- TBCK (TBC1 domain containing kinase): IAGP from ClinVar PMID:25741868
- SCN5A (sodium voltage-gated channel alpha subunit 5): IAGP from ClinVar PMID:19694019
- TUBB2B (tubulin beta 2B class IIb): IAGP from ClinVar PMID:25741868
- HDAC8 (histone deacetylase 8): IAGP from ClinVar PMID:20301283
- H1-4 (H1.4 linker histone, cluster member): IAGP from ClinVar PMID:25741868
- TUBB (tubulin beta class I): IAGP from ClinVar PMID:25741868
- KMT2B (lysine methyltransferase 2B): IAGP from ClinVar PMID:25741868
- KIF4A (kinesin family member 4A): IAGP from ClinVar PMID:31474318
- KDM5B (lysine demethylase 5B): IAGP from ClinVar PMID:25741868
- IFIH1 (interferon induced with helicase C domain 1): IAGP from ClinVar PMID:25620204
- CLDN5 (claudin 5): IAGP from ClinVar PMID:25741868
- SLC5A6 (solute carrier family 5 member 6): IAGP from ClinVar PMID:25741868
- SETD2 (SET domain containing 2, histone lysine methyltransferase): IAGP from ClinVar PMID:31474318
- STX1B (syntaxin 1B): IAGP from ClinVar PMID:25741868
- PDGFRB (platelet derived growth factor receptor beta): IAGP from ClinVar PMID:25741868
- CIT (citron rho-interacting serine/threonine kinase): IAGP from ClinVar PMID:25741868
- SNX14 (sorting nexin 14): IAGP from ClinVar PMID:25439728
- POLR3A (RNA polymerase III subunit A): IAGP from ClinVar PMID:25741868
- FGFR3 (fibroblast growth factor receptor 3): IAGP from ClinVar PMID:10053006
- KAT6B (lysine acetyltransferase 6B): IAGP from ClinVar PMID:22265014
- CNTNAP1 (contactin associated protein 1): IAGP from ClinVar PMID:25741868
- MKS1 (MKS transition zone complex subunit 1): IAGP from ClinVar PMID:16415886
- MED12 (mediator complex subunit 12): IAGP from ClinVar PMID:25741868
- OFD1 (OFD1 centriole and centriolar satellite protein): IAGP from ClinVar PMID:25741868
- MTFMT (mitochondrial methionyl-tRNA formyltransferase): IAGP from ClinVar PMID:22499348
- SNAP29 (synaptosome associated protein 29): IAGP from ClinVar PMID:15968592
- KDM5C (lysine demethylase 5C): IAGP from ClinVar PMID:25741868
- FLVCR1 (FLVCR choline and heme transporter 1): IAGP from ClinVar PMID:25741868
- KMT2E (lysine methyltransferase 2E (inactive)): IAGP from ClinVar PMID:25741868
- AMER1 (APC membrane recruitment protein 1): IAGP from ClinVar PMID:25741868
- LAMA1 (laminin subunit alpha 1): IAGP from ClinVar PMID:25741868
- SCN3A (sodium voltage-gated channel alpha subunit 3): IAGP from ClinVar PMID:28492532
- CPLANE1 (ciliogenesis and planar polarity effector complex subunit 1): IAGP from ClinVar PMID:25741868
- SART3 (spliceosome associated factor 3, U4/U6 recycling protein): IAGP from ClinVar PMID:37296101
- AP4M1 (adaptor related protein complex 4 subunit mu 1): IAGP from ClinVar PMID:17576681
- WDR37 (WD repeat domain 37): IAGP from ClinVar PMID:25741868
- CYP11A1 (cytochrome P450 family 11 subfamily A member 1): IAGP from ClinVar PMID:15507506
- MAGEL2 (MAGE family member L2): IAGP from ClinVar PMID:24076603; IAGP from ClinVar PMID:25473036
- TRAF7 (TNF receptor associated factor 7): IAGP from ClinVar PMID:25741868
- MECP2 (methyl-CpG binding protein 2): IAGP from ClinVar PMID:25741868
- CDK8 (cyclin dependent kinase 8): IAGP from ClinVar PMID:25741868
- LAMB1 (laminin subunit beta 1): IAGP from ClinVar PMID:25741868
- PUS7 (pseudouridine synthase 7): IAGP from ClinVar PMID:25741868
- PPRC1 (PPARG related coactivator 1): IAGP from ClinVar PMID:25741868
- SLC2A1 (solute carrier family 2 member 1): IAGP from ClinVar PMID:15622525
- CHD7 (chromodomain helicase DNA binding protein 7): IAGP from ClinVar PMID:16763960; IAGP from ClinVar PMID:18505430; IAGP from ClinVar PMID:25741868
- MTOR (mechanistic target of rapamycin kinase): IAGP from ClinVar PMID:25741868
- MT-ND1 (mitochondrially encoded NADH dehydrogenase 1): IAGP from ClinVar PMID:15466014
- PPP2R1A (protein phosphatase 2 scaffold subunit Aalpha): IAGP from ClinVar PMID:25741868
- FGFR2 (fibroblast growth factor receptor 2): IAGP from ClinVar PMID:10067911; IAGP from ClinVar PMID:12884424
- TUBB3 (tubulin beta 3 class III): IAGP from ClinVar PMID:18414213; IAGP from ClinVar PMID:25741868
- DNM1L (dynamin 1L): IAGP from ClinVar PMID:20696759
- LIG4 (DNA ligase 4): IAGP from ClinVar PMID:11779494; IAGP from ClinVar PMID:25741868
- CTCF (CCCTC-binding factor): IAGP from ClinVar PMID:25741868
- PEX6 (peroxisomal biogenesis factor 6): IAGP from ClinVar PMID:19877282
- DDX3X (DEAD-box helicase 3 X-linked): IAGP from ClinVar PMID:12535527; IAGP from ClinVar PMID:22722829; IAGP from ClinVar PMID:25741868
- CCDC39 (coiled-coil domain 39 molecular ruler complex subunit): ISO PMID:31771992
- CFTR (CF transmembrane conductance regulator): IAGP from ClinVar PMID:11186891
- SHANK3 (SH3 and multiple ankyrin repeat domains 3): IAGP from ClinVar PMID:25741868
- RNU6ATAC (RNA, U6atac small nuclear): IAGP from ClinVar PMID:25741868
- ITPR1 (inositol 1,4,5-trisphosphate receptor type 1): IAGP from ClinVar PMID:25741868
- SPOP (speckle type BTB/POZ protein): IAGP from ClinVar PMID:25741868
- ADORA1 (adenosine A1 receptor): ISO PMID:12151769
- NBAS (NBAS subunit of NRZ tethering complex): IAGP from ClinVar PMID:25741868
- GRIN2B (glutamate ionotropic receptor NMDA type subunit 2B): IAGP from ClinVar PMID:25741868
- ALDH7A1 (aldehyde dehydrogenase 7 family member A1): IAGP from ClinVar PMID:16491085; IAGP from ClinVar PMID:17068770
- NFIA (nuclear factor I A): IAGP from ClinVar PMID:22542183
- IARS2 (isoleucyl-tRNA synthetase 2, mitochondrial): IAGP from ClinVar PMID:25741868
- OPHN1 (oligophrenin 1): IAGP from ClinVar PMID:25741868
- KIF7 (kinesin family member 7): IAGP from ClinVar PMID:25741868

Genes annotated directly: IAGP from ClinVar (12):
BASP1 CAMK2B COL1A1 DNMT3A MED13L NRP2 PAFAH1B1 PPFIA3 RBPJ TAF1 USP9X ZBTB20

Further genes annotated to more specific terms (3):
KIDINS220, MYCN, CRB2
